GO term: snRNA 3'-end processing
Species: Drosophila melanogaster
Database: Gene Ontology annotations
Description: Any process involved in forming the mature 3' end of an snRNA molecule.
Identifier: GO:0034472
Synonyms: snRNA 3' end processing
Parent terms: is a snRNA processing; is a RNA 3'-end processing
Child terms with annotated genes: U1 snRNA 3'-end processing (2); U2 snRNA 3'-end processing (1); U4 snRNA 3'-end processing (7); U5 snRNA 3'-end processing (2); U6 snRNA 3'-end processing (1)
Aspect: biological process
Evidence codes: IBA biological aspect of ancestor; IDA direct assay; IEA electronic annotation; IMP mutant phenotype

Genes annotated directly (16):
- defl (deflated): involved in, IDA PMID:21078872; IBA
- Rrp6 (Rrp6): involved in, IMP PMID:40991927
- Cdk8 (Cyclin-dependent kinase 8): involved in, IDA PMID:23097424
- IntS14 (Integrator 14): involved in, IDA PMID:23097424; IBA
- IntS9 (Integrator 9): involved in, IDA PMID:21078872; IDA PMID:23097424; IBA; IEA
- Dis3 (Dis3): involved in, IMP PMID:40991927
- IntS11 (Integrator 11): involved in, IDA PMID:21078872; IMP PMID:40991927
- IntS2 (Integrator 2): involved in, IDA PMID:21078872; IBA
- IntS12 (Integrator 12): involved in, IDA PMID:21078872; IDA PMID:23097424; IBA
- omd (oocyte maintenance defects): involved in, IDA PMID:21078872; IBA
- asun (asunder): involved in, IDA PMID:23097424
- IntS4 (Integrator 4): involved in, IDA PMID:21078872; IBA
- IntS8 (Integrator 8): involved in, IDA PMID:21078872; IEA; IBA
- IntS6 (Integrator 6): involved in, IDA PMID:21078872; IBA
- IntS1 (Integrator 1): involved in, IDA PMID:21078872; IBA
- CycC (Cyclin C): involved in, IDA PMID:23097424

Further genes annotated to more specific terms (8):
- Rrp42 (Rrp42)
- Rrp40 (Ribosomal RNA processing 40)
- Ski6 (Ski6)
- Rrp45 (Rrp45)
- Rrp46 (Rrp46)
- Mtr3 (Mtr3)
- Rrp4 (Rrp4)
- CG16790 (uncharacterized protein)
